Organism: Macaca mulatta
Source: Gene Ontology annotations
Aspect: biological process
Evidence codes: IEA electronic annotation

Genes annotated directly (2):
- CXXC5 (CXXC finger protein 5): involved in, IEA
- RBPJ (recombination signal binding protein for immunoglobulin kappa J region): involved in, IEA

Further genes annotated to more specific terms (87):
ERF PPP1R3E ACTN3 PHKA1 APP PPARA IFNLR1 PFKFB3 UQCC2 IRS2 ISCU HIF1A TEFM PTH PPP1R3B COXFA4L2 C12orf5 PARK7 OPN3 HDAC4 CCNB1 PRKAG3 INPP5K IRS1 PPP1R3C
VCP TRAP1 TP53 PFKFB4 P2RX7 PRKAG2 PRELID1 EP300 PRKACA SHMT2 ARL2 SRC CCND2 SIRT3 JMJD8 NOP53 EIF6 PASK AKT1 STARD7 PINK1 ALDOB ABCD1 ETFRF1 OGT
TRIM63 SLC2A6 SIRT6 MLXIPL IFNAR1 GSK3B ENPP1 FLCN PSEN1 PPP1R3A ZBTB7A PPP1R3D GSK3A RHOA IGF1 TRPV4 GCK CDK1 INSR CBFA2T3 PFKFB2 EPM2AIP1 PPP1R3F PPP1CA PRXL2C
FBP1 MACROH2A1 IDE TIGAR DYRK2 NCOR1 PPP1R3G PFKFB1 INS PRKAG1 AKT2 PNPT1

GO term: regulation of generation of precursor metabolites and energy
Any process that modulates the frequency, rate or extent of the chemical reactions and pathways resulting in the formation of precursor metabolites, substances from which energy is derived, and the processes involved in the liberation of energy from these substances.
Identifier: GO:0043467
Parent terms: is a regulation of metabolic process
Regulates: regulates generation of precursor metabolites and energy
Child terms with annotated genes: regulation of glycolytic process (35); regulation of pentose-phosphate shunt (5); regulation of cellular respiration (27); regulation of fermentation (1); regulation of glycogen metabolic process (26); regulation of mitochondrial ATP synthesis coupled electron transport (3)
